# Arthrogryposis renal dysfunction cholestasis syndrome

Organism: Homo sapiens
Source: Enrichr library Rare Diseases AutoRIF ARCHS4 Predictions
Set type: genes associated with a disease
Resource: https://amp.pharm.mssm.edu/geneshot/

Genes (200):
HK3, ANAPC2, MAPKAPK2, DOK3, IL6R, PRKCD, TLR4, DENND3, PIK3R5, EHBP1L1, ATG16L2, SPI1, ZSWIM8, MPEG1, ADAM8, SLC43A2, FBRS, CHPF2, SUN2, NFKB1, FOSL2, FMNL1, OSCAR, MYO9B, CTSS,
TREM1, OGFRL1, IFNGR2, CCR1, TRAPPC14, NCF1B, MAP3K3, ARHGAP4, IL10RA, ALOX5, DOCK8, STK40, TGFB1, LCP1, GNAI2, KDM6B, GRK2, CFP, EHD1, LRRC25, C5AR1, ACSL1, WDR81, KLF13, ABTB1,
PLCB2, LILRB2, DOCK2, GMIP, HCLS1, ADGRE5, CEBPB, ABCA7, GBP2, DENND5A, TNFAIP2, PPP1R18, TLR1, LGALS9, WAS, STXBP2, ARHGAP30, MGAT1, GRN, TLR8, THEMIS2, LITAF, LILRA1, EMILIN2, PRMT2IP,
ARRB2, EML3, AP5B1, TRAPPC10, LILRB3, PLEKHM2, ZDHHC18, SLC12A6, GRK6, SIRPA, FURIN, GAK, NCF2, RIN3, SMAP2, NAMPT, TNFRSF1B, TEP1, NFKB2, PTAFR, NADK, ELL, ELF4, RHOG, ADCY7,
EFHD2, TNFRSF14, MSN, TLN1, BCL3, LYN, TRIM25, ARHGAP45, RAB35, ARAP1, SLC6A6, APOBR, BACH1, RNF19B, IL17RA, HLA-E, TYMP, CYTH4, SH3BP1, HCK, FPR2, CTDSP1, IGF2R, WIPF1, ZNF592,
LRCH4, CHST11, PREX1, NLRC5, RAPGEF1, AQP9, PPP1R9B, RNF149, TBXAS1, XPO6, ARHGAP25, CD300LB, CLEC4E, RPS6KA1, PILRA, MCL1, LAPTM5, PLEKHO2, CHST15, TYK2, NCKAP1L, VSIR, STAT6, SBNO2, VASP,
ARHGAP27, MYO1G, MYO1F, NINJ1, LILRA6, STAT5B, SIGLEC9, CYTH1, TNIP1, ZNF710, GRAMD1A, STX11, MAP2K3, AOAH, DENND4B, TOM1, NFAM1, PTPRJ, ISY1-RAB43, PICALM, PIK3AP1, NOD2, TMEM127, SLC15A3, WDTC1,
CSF2RB, ZC3H12A, OGFR, PPM1F, PLEKHO1, FGR, RXRA, RELT, SIGLEC5, FERMT3, DNM2, PBX2, LRP10, ZYX, TCIRG1, TBC1D2B, IRAK3, ADGRE2, MAN2B1, TFE3, ITGAM, AMPD3, ARHGEF2, ITGAX, RASSF2
